# drug-therapy

Organism: Homo sapiens
Source: Harmonizome dataset Phosphosite Textmining Biological Term Annotations
Set type: biological term
Association: protein-biological term associations by occurrence of biological term in abstracts of publications describing phosphosite on protein
Measurement: association by text-mining

Genes (277):
AATF, ABCG2, ABL1, ACACA, ADRB2, AKT1, AKT1S1, APP, AQP2, AR, ATF2, ATF4, ATIC, ATM, ATP5PD, ATR, ATXN1, AURKA, BAD, BCAR1, BCL2, BCL2L11, BCR, BIK, BIRC5,
BRCA1, CA9, CALD1, CAMK2A, CAMK2B, CASP7, CAV1, CCND1, CCND3, CCNE1, CD44, CDC25A, CDC25C, CDCA5, CDH5, CDK1, CDK2, CDK5, CDKN1A, CDKN1B, CEACAM1, CEP250, CHEK1, CHEK2, CHUK,
CLDN7, CREB1, CRKL, CSF3R, CSNK1D, CTBP1, CTNNB1, CTTN, CXCR4, DAPK1, DCK, DCLRE1C, DCTN1, DUT, EEF2, EGFR, EIF2S1, EIF4E, EIF4EBP1, EIF6, ELAVL1, ENO1, ENOSF1, EPHB6, ERBB2,
ERBB3, ERBB4, ESR1, ESR2, EZR, FADD, FAS, FBXW7, FLI1, FLT1, FOXO1, FOXO3, FOXO4, FSCN1, GJA1, GLI1, GPSM2, GRIA1, GRIN1, GRIN2B, GSK3A, GSK3B, GSTP1, GYS1, H2AX,
H3-3A, H3C1, HIF1A, HMGB1, HNRNPA1, HSF1, HSP90AB1, HSPB1, HTT, IGF1R, IKBKB, IKBKG, INSR, IRS1, ITPR1, JAK1, JAK2, JUN, KAT7, KCNK3, KCNQ1, KDR, KIT, KLC2, KRAS,
KRT18, KRT8, LAT, LATS2, LCK, LGALS3, LRRK2, MAP2K1, MAP2K2, MAP2K4, MAP3K11, MAP3K5, MAPK1, MAPK14, MAPK3, MAPK7, MAPK8, MAPK9, MAPT, MCL1, MCM2, MCU, MDM2, MET, MKNK1,
MKNK2, MMP14, MTOR, MYBBP1A, MYC, MYCN, MYL12B, NBN, NCOA3, NDRG1, NFATC2, NFE2L2, NFKB1, NFKBIA, NOS2, NOS3, NOTCH1, NPM1, NR1D1, NR3C1, NR5A2, NTRK1, OPRD1, ORC2, OXSR1,
PA2G4, PAK1, PAK4, PCBP2, PDHA1, PDPK1, PFN1, PGR, PGRMC1, PHF8, PIK3CG, PIK3R1, PKD1, PLCG1, PLN, PML, POLR2A, PPARA, PPARG, PPARGC1A, PPP1CA, PPP1R12A, PPP1R13L, PPP1R1B, PPP1R3F,
PPP2CA, PPP2R5C, PRKAA1, PRKAR2A, PRKCA, PRKCZ, PRKD1, PRKDC, PRKRA, PRL, PTEN, PTK2, PTK2B, PTPN11, PTTG1IP, PXN, PYGB, RAF1, RALBP1, RARA, RASSF1, RB1, RELA, RET, RICTOR,
RIPK2, RPLP2, RPS6, RPS6KA1, RPS6KB1, RXRA, RYR2, SCNN1A, SGK1, SHC1, SIAH2, SLC12A3, SMAD3, SNCA, SNRNP70, SP1, SPTLC1, SRC, SREBF1, SSTR2, STAT1, STAT3, STAT5A, STAT5B, STAT6,
STK11, STK39, SYK, SYN1, TACC3, TGFBR1, TNK2, TOP1, TP53, TP63, TRIM28, TRPV1, TSC2, TWIST1, TXN, URI1, VASP, VAV1, VIM, WEE1, WNK1, WWOX, XIAP, YAP1, YY1,
ZAP70, ZFP36
